tongue disease
Homo sapiens, Rat Genome Database disease ontology annotations

A mouth disease located in the tongue.

Identifier: DOID:10944
Synonyms: microglossia; microglossias; tongue diseases
Parent terms: is a mouth disease
Child terms with annotated genes: ankyloglossia (17); fissured tongue (6); Cleft Palate with Ankyloglossia (1); Glossoptosis (7); Tongue Neoplasms (74); Macroglossia (25)
Evidence codes: IAGP association of genotype and phenotype

Genes annotated directly (2):
- TRIO (trio Rho guanine nucleotide exchange factor): IAGP from ClinVar; IAGP from ClinVar PMID:25741868
- UBE3B (ubiquitin protein ligase E3B): IAGP from ClinVar PMID:25741868

Further genes annotated to more specific terms (126):
VPS13B FGFR3 CDKN2B FANCL TLR5 IFNG MTUS1 HRAS FANCC MRTFB SLC3A2 UGP2 MT-TL1 MAGEL2 KANSL1 KMT5B KRT14 ERBB3 SETD5 HGF SLC7A11 CXCL8 MIR491 SOX5 PHACTR1
TP63 SMPD4 SLC7A5 FANCM IL10 SOX2 CCND1 BRPF1 IL33R SIN3A FOS WDPCP ZFX CDKN2A TERC SOD2 KCNK9 ALG8 AGER BUB1B PTGS2 FUBP1 FANCI MIR155 IGF1
MMP9 ATAD3A ERF FOSL1 TYMS MET ECEL1 BIRC2 MYH9 ADIPOQ ALG6 MT1X TBX22 FANCF ACTB CAMK2A SPTAN1 IL2 CDKN1A OGG1 STAT3 FOSL2 IL33 KDR SGPL1
MED12 EGFR JAK3 HCFC1 DPYD SLC17A5 AQP3 BCL2 SNRNP200 KDM5A CRYAB MIR222 ABCC9 JUNB JUND LGR5 RICTOR RYR1 COL3A1 VEGFA POGZ OTOA FAM20C DDX3X ERBB4
FANCB EHMT1 TNF CAV2 GJA1 BRINP3 TMEM161B CREBBP DCTN2 FOSB TP53 NSD2 LAS1L FANCG ADA SLC1A5 VEGFC TAOK1 PCDH19 MAP2K4 CYP11B1 DNMT1 OBSL1 HSPB1 JUN
COL11A2
